sensorineural hearing loss
Mus musculus, Alliance of Genome Resources disease annotations

An inner ear disease that is characterized by hearing loss resulting from damage to the cochlea, auditory nerve and/or brainstem.

Identifier: DOID:10003
Synonyms: central hearing loss; cochlear hearing loss; perceptive deafness; perceptive hearing loss; perceptive hearing loss or deafness; sensorineural deafness
Parent terms: is a inner ear disease; is a Hearing Loss
Child terms with annotated genes: Usher syndrome (15); autosomal dominant nonsyndromic deafness (70); autosomal recessive nonsyndromic deafness (95); X-linked nonsyndromic deafness (10); Bart-Pumphrey syndrome (1); Bjornstad syndrome (1); Athabaskan brainstem dysgenesis syndrome (1); Brown-Vialetto-Van Laere syndrome (2); Townes-Brocks syndrome (5); autosomal dominant cerebellar ataxia, deafness and narcolepsy (1); cortical deafness (16); EAST syndrome (6); MYH-9 related disease (4); Pendred syndrome (2); Griscelli syndrome (5); hypoparathyroidism-deafness-renal disease syndrome (1); combined pituitary hormone deficiency 3 (1); autosomal recessive distal renal tubular acidosis 3 with or without sensorineural hearing loss (1); early-childhood-onset neurodegeneration with retinitis pigmentosa, sensorineural hearing loss, and demyelinating peripheral neuropathy (1); otospondylomegaepiphyseal dysplasia, autosomal recessive (1); autosomal recessive spinocerebellar ataxia 19 (1); Heimler syndrome 1 (1); split hand-foot malformation 1 with sensorineural hearing loss (1); ocular albinism with sensorineural deafness (1); thiamine-responsive megaloblastic anemia syndrome (3); Donnai-Barrow syndrome (1); Bartter disease type 4A (1); Bartter disease type 4b (2); Charcot-Marie-Tooth disease type 1E (1); Charcot-Marie-Tooth disease type 2J (1); Charcot-Marie-Tooth disease X-linked recessive 4 (1); dilated cardiomyopathy 1J (1); Wolfram syndrome 2 (1); uveal coloboma-cleft lip and palate-intellectual disability (1); histiocytosis-lymphadenopathy plus syndrome (1); craniofacial-deafness-hand syndrome (1); Vohwinkel syndrome (1); dominant optic atrophy plus syndrome (1); palmoplantar keratoderma-deafness syndrome (1); Marshall syndrome (1); corneal dystrophy-perceptive deafness syndrome (1); DOORS syndrome (1); high myopia-sensorineural deafness syndrome (1); Ayme-Gripp syndrome (1); aminoglycoside-induced deafness (1); spondyloepiphyseal dysplasia, sensorineural hearing loss, intellectual developmental disorder, and Leber congenital amaurosis (1); Johanson-Blizzard syndrome (1)
Evidence codes: IEA electronic annotation; TAS traceable author statement

Associated genes (141):
- Gata3 (GATA binding protein 3): implicated via orthology, IEA based on GATA3 (Hsa)
- Edn1 (endothelin 1): implicated via orthology, IEA based on EDN1 (Hsa)
- Hspa1l (heat shock protein 1-like): implicated via orthology, IEA based on HSPA1L (Hsa)
- Cat (catalase): marker via orthology, IEA based on Cat (Rno); IEA based on CAT (Hsa) | implicated via orthology, IEA based on CAT (Hsa)
- Myo1a (myosin IA): implicated via orthology, IEA based on MYO1A (Hsa)
- Fgf3 (fibroblast growth factor 3): implicated via orthology, IEA based on FGF3 (Hsa)
- Il6 (interleukin 6): marker via orthology, IEA based on IL6 (Hsa), Il6 (Rno) | implicated via orthology, IEA based on IL6 (Hsa)
- Wfs1 (wolframin ER transmembrane glycoprotein): implicated via orthology, IEA based on WFS1 (Hsa)
- Calb1 (calbindin 1): marker via orthology, IEA based on Calb1 (Rno)
- Gpsm2 (G-protein signalling modulator 2 (AGS3-like, C. elegans)): implicated via orthology, IEA based on GPSM2 (Hsa)
- Cntn1 (contactin 1): marker via orthology, IEA based on Cntn1 (Rno)
- Camk2a (calcium/calmodulin-dependent protein kinase II alpha): marker via orthology, IEA based on Camk2a (Rno)
- Vps33b (vacuolar protein sorting 33B): implicated via orthology, IEA based on VPS33B (Hsa)
- Mbl2 (mannose-binding lectin (protein C) 2): implicated via orthology, IEA based on MBL2 (Hsa)
- Tbc1d24 (TBC1 domain family, member 24): implicated via orthology, IEA based on TBC1D24 (Hsa)
- Gstm2 (glutathione S-transferase, mu 2): implicated via orthology, IEA based on GSTM1 (Hsa)
- Nat3 (N-acetyltransferase 3): implicated via orthology, IEA based on NAT2 (Hsa)
- Dnah9 (dynein, axonemal, heavy chain 9): implicated via orthology, IEA based on Dhc93AB (Dme)
- Gstt1 (glutathione S-transferase, theta 1): implicated via orthology, IEA based on GSTT1 (Hsa)
- Dnaaf4 (dynein axonemal assembly factor 4): implicated via orthology, IEA based on Dnaaf4 (Dme)
- Sod2 (superoxide dismutase 2, mitochondrial): marker via orthology, IEA based on Sod2 (Rno) | implicated via orthology, IEA based on SOD2 (Hsa)
- F2 (coagulation factor II): implicated via orthology, IEA based on F2 (Hsa)
- Clcnka (chloride channel, voltage-sensitive Ka): implicated via orthology, IEA based on CLCNKA (Hsa)
- Ngf (nerve growth factor): marker via orthology, IEA based on NGF (Hsa)
- Serpine1 (serine (or cysteine) peptidase inhibitor, clade E, member 1): implicated via orthology, IEA based on SERPINE1 (Hsa)
- Nherf1 (NHERF family PDZ scaffold protein 1): implicated via orthology, IEA based on nherf1a (Dre)
- H2-T23 (histocompatibility 2, T region locus 23): implicated via orthology, IEA based on HLA-B (Hsa)
- Atp1a1 (ATPase, Na+/K+ transporting, alpha 1 polypeptide): marker via orthology, IEA based on Atp1a1 (Rno)
- Kcnj10 (potassium inwardly-rectifying channel, subfamily J, member 10): marker via orthology, IEA based on Kcnj10 (Rno)
- Mrps12 (mitochondrial ribosomal protein S12): implicated via orthology, IEA based on tko (Dme)
- H2-M10.1 (histocompatibility 2, M region locus 10.1): implicated via orthology, IEA based on HLA-B (Hsa)
- Sod1 (superoxide dismutase 1, soluble): implicated via orthology, IEA based on SOD1 (Hsa)
- Il2 (interleukin 2): implicated via orthology, IEA based on IL2 (Hsa)
- Sell (selectin, lymphocyte): marker via orthology, IEA based on Sell (Rno)
- Itga2 (integrin alpha 2): implicated via orthology, IEA based on ITGA2 (Hsa)
- Tmc1 (transmembrane channel-like gene family 1): implicated via orthology, IEA based on TMC1 (Hsa)
- Nos3 (nitric oxide synthase 3, endothelial cell): implicated via orthology, IEA based on NOS3 (Hsa)
- Kcnq4 (potassium voltage-gated channel, subfamily Q, member 4): implicated via orthology, IEA based on KCNQ4 (Hsa)
- Rrm2b (ribonucleotide reductase M2 B (TP53 inducible)): implicated via orthology, IEA based on RRM2B (Hsa)
- Dnah11 (dynein, axonemal, heavy chain 11): implicated via orthology, IEA based on Dhc93AB (Dme)
- Myo7a (myosin VIIA): implicated via orthology, IEA based on MYO7A (Hsa)
- H2-M10.2 (histocompatibility 2, M region locus 10.2): implicated via orthology, IEA based on HLA-B (Hsa)
- Gjb6 (gap junction protein, beta 6): implicated via orthology, IEA based on GJB6 (Hsa)
- Gstm1 (glutathione S-transferase, mu 1): implicated via orthology, IEA based on GSTM1 (Hsa)
- Hspa1a (heat shock protein family A (Hsp70) member 1A): implicated via orthology, IEA based on HSPA1A (Hsa)
- Mtr (5-methyltetrahydrofolate-homocysteine methyltransferase): implicated via orthology, IEA based on MTR (Hsa)
- Il4ra (interleukin 4 receptor, alpha): implicated via orthology, IEA based on IL4R (Hsa)
- Opn4 (opsin 4 (melanopsin)): implicated via orthology, IEA based on Rh5 (Dme), Rh6 (Dme)
- H2-Q4 (histocompatibility 2, Q region locus 4): implicated via orthology, IEA based on HLA-B (Hsa)
- Ptgds (prostaglandin D2 synthase (brain)): marker via orthology, IEA based on Ptgds (Rno)
- Proc (protein C): implicated via orthology, IEA based on PROC (Hsa)
- Slc26a5 (solute carrier family 26, member 5): implicated via orthology, IEA based on SLC26A5 (Hsa) | marker via orthology, IEA based on Slc26a5 (Rno)
- H2-M10.4 (histocompatibility 2, M region locus 10.4): implicated via orthology, IEA based on HLA-B (Hsa)
- H2-M3 (histocompatibility 2, M region locus 3): implicated via orthology, IEA based on HLA-B (Hsa)
- Slitrk6 (SLIT and NTRK-like family, member 6): implicated, TAS (Slitrk6<tm1.1Jaru>) PMID:21298075
- Slc7a14 (solute carrier family 7 (cationic amino acid transporter, y+ system), member 14): implicated, TAS (Slc7a14<em1Jin>) PMID:35394837; TAS (Slc7a14<em1Jqu>) PMID:35394837
- Gad1 (glutamate decarboxylase 1): marker via orthology, IEA based on Gad1 (Rno)
- H2-L (histocompatibility 2, D region locus L): implicated via orthology, IEA based on HLA-B (Hsa)
- Clcnkb (chloride channel, voltage-sensitive Kb): implicated via orthology, IEA based on CLCNKA (Hsa)
- Dnah17 (dynein, axonemal, heavy chain 17): implicated via orthology, IEA based on Dhc93AB (Dme)
- Gsdme (gasdermin E): implicated via orthology, IEA based on GSDME (Hsa)
- Gstm3 (glutathione S-transferase, mu 3): implicated via orthology, IEA based on GSTM1 (Hsa)
- H2-M2 (histocompatibility 2, M region locus 2): implicated via orthology, IEA based on HLA-B (Hsa)
- Tecta (tectorin alpha): implicated via orthology, IEA based on TECTA (Hsa)
- Naa80 (N(alpha)-acetyltransferase 80, NatH catalytic subunit): implicated via orthology, IEA based on NAA80 (Hsa)
- Patj (PATJ, crumbs cell polarity complex component): implicated via orthology, IEA based on inaD (Dme)
- Whrn (whirlin): implicated via orthology, IEA based on WHRN (Hsa)
- Mmp1b (matrix metallopeptidase 1b (interstitial collagenase)): implicated via orthology, IEA based on MMP1 (Hsa)
- H2-Q1 (histocompatibility 2, Q region locus 1): implicated via orthology, IEA based on HLA-B (Hsa)
- Nr3c1 (nuclear receptor subfamily 3, group C, member 1): marker via orthology, IEA based on Nr3c1 (Rno)
- Ggps1 (geranylgeranyl diphosphate synthase 1): implicated via orthology, IEA based on GGPS1 (Hsa)
- Bsnd (barttin CLCNK type accessory beta subunit): implicated via orthology, IEA based on BSND (Hsa)
- Tmprss3 (transmembrane protease, serine 3): implicated via orthology, IEA based on TMPRSS3 (Hsa)
- Apoe (apolipoprotein E): implicated via orthology, IEA based on APOE (Hsa)
- Iars2 (isoleucine-tRNA synthetase 2, mitochondrial): implicated via orthology, IEA based on IARS2 (Hsa)
- Ifng (interferon gamma): implicated via orthology, IEA based on IFNG (Hsa)
- Tmtc2 (transmembrane and tetratricopeptide repeat containing 2): implicated via orthology, IEA based on TMTC2 (Hsa)
- Atp1b1 (ATPase, Na+/K+ transporting, beta 1 polypeptide): marker via orthology, IEA based on Atp1b1 (Rno)
- Dnai2 (dynein axonemal intermediate chain 2): implicated via orthology, IEA based on Dnai2 (Dme)
- Tmie (transmembrane inner ear): implicated via orthology, IEA based on TMIE (Hsa)
- Slc44a4 (solute carrier family 44, member 4): implicated via orthology, IEA based on slc44a4 (Dre)
- Gjb2 (gap junction protein, beta 2): implicated via orthology, IEA based on GJB2 (Hsa) | marker via orthology, IEA based on Gjb2 (Rno)
- Ogg1 (8-oxoguanine DNA-glycosylase 1): implicated via orthology, IEA based on OGG1 (Hsa)
- Psmc3 (proteasome (prosome, macropain) 26S subunit, ATPase 3): implicated via orthology, IEA based on psmc3 (Dre)
- Mmp1a (matrix metallopeptidase 1a (interstitial collagenase)): implicated via orthology, IEA based on MMP1 (Hsa)
- Tnf (tumor necrosis factor): marker via orthology, IEA based on TNF (Hsa), Tnf (Rno) | implicated via orthology, IEA based on TNF (Hsa)
- Nob1 (NIN1/RPN12 binding protein 1 homolog): marker via orthology, IEA based on Nob1 (Rno)
- Bcap31 (B cell receptor associated protein 31): implicated via orthology, IEA based on BCAP31 (Hsa)
- Arc (activity regulated cytoskeletal-associated protein): marker via orthology, IEA based on Arc (Rno)
- H2-Q10 (histocompatibility 2, Q region locus 10): implicated via orthology, IEA based on HLA-B (Hsa)
- Lta (lymphotoxin A): implicated via orthology, IEA based on LTA (Hsa)
- Camk2b (calcium/calmodulin-dependent protein kinase II, beta): marker via orthology, IEA based on Camk2b (Rno)
- H2-Eb2 (histocompatibility 2, class II antigen E beta2): implicated via orthology, IEA based on HLA-DRB1 (Hsa)
- Slc12a2 (solute carrier family 12, member 2): marker via orthology, IEA based on Slc12a2 (Rno) | implicated via orthology, IEA based on SLC12A2 (Hsa)
- Sirt3 (sirtuin 3): marker via orthology, IEA based on Sirt3 (Rno)
- F5 (coagulation factor V): implicated via orthology, IEA based on F5 (Hsa)
- Eya4 (EYA transcriptional coactivator and phosphatase 4): implicated via orthology, IEA based on EYA4 (Hsa)
- Gja1 (gap junction protein, alpha 1): implicated via orthology, IEA based on GJA1 (Hsa)
- Hspa1b (heat shock protein family A (Hsp70) member 1B): implicated via orthology, IEA based on HSPA1B (Hsa)
- Gjb3 (gap junction protein, beta 3): implicated via orthology, IEA based on GJB3 (Hsa)
- Dnah5 (dynein, axonemal, heavy chain 5): implicated via orthology, IEA based on Dhc1 (Dme)
- H2-K1 (histocompatibility 2, K1, K region): implicated via orthology, IEA based on HLA-B (Hsa)
- H2-Aa (histocompatibility 2, class II antigen A, alpha): implicated via orthology, IEA based on HLA-DQA1 (Hsa)
- H2-D1 (histocompatibility 2, D region locus 1): implicated via orthology, IEA based on HLA-B (Hsa)
- Gstm6 (glutathione S-transferase, mu 6): implicated via orthology, IEA based on GSTM1 (Hsa)
- Pon2 (paraoxonase 2): implicated via orthology, IEA based on PON2 (Hsa)
- Cdh23 (cadherin related 23 (otocadherin)): implicated via orthology, IEA based on CDH23 (Hsa)
- Slc7a8 (solute carrier family 7 (cationic amino acid transporter, y+ system), member 8): implicated, TAS (Slc7a8<tm1Geno>) PMID:29355479
- Myh14 (myosin, heavy polypeptide 14): implicated via orthology, IEA based on MYH14 (Hsa)
- Diaph1 (diaphanous related formin 1): implicated via orthology, IEA based on DIAPH1 (Hsa)
- Zmynd10 (zinc finger, MYND domain containing 10): implicated via orthology, IEA based on Zmynd10 (Dme)
- Nat2 (N-acetyltransferase 2 (arylamine N-acetyltransferase)): implicated via orthology, IEA based on NAT2 (Hsa)
- Atp1a3 (ATPase, Na+/K+ transporting, alpha 3 polypeptide): implicated via orthology, IEA based on ATP1A3 (Hsa)
- Strc (stereocilin): implicated via orthology, IEA based on STRC (Hsa)
- Myh9 (myosin, heavy polypeptide 9, non-muscle): implicated via orthology, IEA based on MYH9 (Hsa)
- Gap43 (growth associated protein 43): marker via orthology, IEA based on Gap43 (Rno)
- Gpx3 (glutathione peroxidase 3): implicated via orthology, IEA based on GPX3 (Hsa)
- Igf1 (insulin-like growth factor 1): marker via orthology, IEA based on IGF1 (Hsa)
- Icam1 (intercellular adhesion molecule 1): implicated via orthology, IEA based on Icam1 (Rno)
- Ednrb (endothelin receptor type B): implicated via orthology, IEA based on Ednrb (Rno)
- Mthfr (methylenetetrahydrofolate reductase): implicated via orthology, IEA based on MTHFR (Hsa)
- Gabra1 (gamma-aminobutyric acid type A receptor subunit alpha 1): marker via orthology, IEA based on Gabra1 (Rno)
- Arrb2 (arrestin, beta 2): implicated via orthology, IEA based on Arr2 (Dme)
- Atoh7 (atonal bHLH transcription factor 7): implicated via orthology, IEA based on ato (Dme)
- Gas2 (growth arrest specific 2): implicated, TAS (Gas2<tm1a(EUCOMM)Hmgu>) PMID:33964205
- Pnpt1 (polyribonucleotide nucleotidyltransferase 1): implicated via orthology, IEA based on PNPT1 (Hsa)
- Ccs (copper chaperone for superoxide dismutase): implicated via orthology, IEA based on CCS1 (Sce)
- Scarb1 (scavenger receptor class B, member 1): implicated via orthology, IEA based on santa-maria (Dme)
- H2-Q8 (histocompatibility 2, Q region locus 8): implicated via orthology, IEA based on HLA-B (Hsa)
- Myo6 (myosin VI): implicated via orthology, IEA based on MYO6 (Hsa)
- H2-Q6 (histocompatibility 2, Q region locus 6): implicated via orthology, IEA based on HLA-B (Hsa)
- Cfi (complement component factor i): marker via orthology, IEA based on Cfi (Rno)
- Myo15a (myosin XVA): implicated via orthology, IEA based on MYO15A (Hsa)
- Bdnf (brain derived neurotrophic factor): marker via orthology, IEA based on Bdnf (Rno)
- Atoh1 (atonal bHLH transcription factor 1): implicated via orthology, IEA based on ato (Dme)
- H2-Eb1 (histocompatibility 2, class II antigen E beta): implicated via orthology, IEA based on HLA-DRB1 (Hsa)
- H2-Q7 (histocompatibility 2, Q region locus 7): implicated via orthology, IEA based on HLA-B (Hsa)
- H2-Q2 (histocompatibility 2, Q region locus 2): implicated via orthology, IEA based on HLA-B (Hsa)
- Tbx1 (T-box 1): implicated via orthology, IEA based on TBX1 (Hsa)
- Nat1 (N-acetyl transferase 1): implicated via orthology, IEA based on NAT2 (Hsa)
- Dnah8 (dynein, axonemal, heavy chain 8): implicated via orthology, IEA based on Dhc1 (Dme)

Further genes annotated to more specific terms (189):
Abcc1, Acta1, Acta2, Actb, Actbl2, Actc1, Actg1, Actg2, Adcy1, Adgrv1, Afg2b, Aifm1, Arsg, Atp11a, Atp2b2, Atp6v0a4, Atp6v1b1, Bcs1l, Bdp1, Cabp2, Ccdc50, Cd164, Cdc14a, Cdc14b, Ceacam16,
Cib2, Cisd2, Cldn14, Cldn9, Clic5, Clrn1, Clrn2, Coch, Col11a1, Col11a2, Col4a6, Crym, Dact1, Dcdc2a, Diablo, Diaph2, Diaph3, Dlx5, Dmxl2, Dnmt1, Dspp, Elmod3, Epha10, Eps8, Eps8l2,
Espn, Espnl, Esrp1, Esrrb, Fdxr, Foxi1, Gab1, Gipc3, Gpr156, Gprasp2, Grap, Grb2, Greb1l, Grhl2, Grxcr1, Grxcr2, Hars1, Hars2, Hgf, Homer2, Hoxa1, Ildr1, Kars1, Kcnj12, Kcnj14,
Kcnj16, Kcnj2, Kcnj4, Kitl, Klc4, Lhfpl3, Lhfpl4, Lhfpl5, Lhx3, Lmx1a, Loxhd1, Lrp2, Lrrc51, Maf, Map1b, Marveld2, Mcm2, Met, Minar2, Mir96, Mitf, Mlph, Mpz, Mpzl2, Msrb3,
Myh10, Myh11, Myo3a, Myo5a, Myo5b, Myo5c, Nars2, Nlrp3, Nmnat1, Opa1, Osbpl2, Otoa, Otof, Otog, Otogl, P2rx2, Pax3, Pcdh15, Pde1c, Pdzd7, Pex1, Pi4kb, Pjvk, Pkhd1l1, Pls1,
Pmp22, Pou3f4, Pou4f3, Ppip5k2, Prps1, Prps1l1, Prps1l3, Prpsap1, Prpsap2, Ptprq, Rab27a, Rdx, Rest, Ripor2, Ror1, S1pr2, Sall1, Sall2, Sall3, Sall4, Serpinb6a, Serpinb6b, Serpinb6c, Serpinb6d, Serpinb6e,
Six1, Slc17a8, Slc19a1, Slc19a2, Slc19a3, Slc26a4, Slc29a3, Slc4a11, Slc4a7, Slc52a2, Slc52a3, Slc9a1, Smpx, Spns2, Stx4a, Syne4, Thoc1, Timm13, Timm8a1, Timm8a2, Timm8b, Tmem132e, Tmem43, Tmtc4, Tnc,
Tomt, Tprn, Triobp, Trmu, Trpv4, Trrap, Tspear, Ubr1, Ush1c, Ush1g, Ush2a, Usp48, Wbp2, Yap1
